ZNF284 (Homo sapiens): relations recorded in curated interaction databases

ZNF284 interacts with ACTA2 (BioGRID) [PMID 33961781]; ACTB (BioGRID) [PMID 33961781]; AHNAK2 (BioGRID) [PMID 33961781]; DIAPH1 (BioGRID) [PMID 33961781]; GINS2 (BioGRID) [PMID 33961781]; KLF15 (IntAct/BioGRID) [PMID 35140242]; NKTR (BioGRID) [PMID 33961781]; RNF41 (BioGRID) [PMID 33961781]; SORL1 (BioGRID) [PMID 33961781]; TRIM28 (BioGRID) [PMID 33961781, 35271311]; ZNF112 (BioGRID) [PMID 33961781]; ZNF221 (IntAct/BioGRID) [PMID 28514442, 33961781]; ZNF223 (IntAct/BioGRID) [PMID 28514442, 33961781].